Phenotype: increased urine potassium level
Species: Mus musculus
Database: Mouse Genome Informatics, Mammalian Phenotype annotations of single-gene genotypes
Description: greater than normal amount of potassium in the urine
Identifier: MP:0005619
Synonyms: increased potassium excretion
Parent terms: is a abnormal urine potassium level

Genes whose perturbation gives this phenotype (18):
- Ace (angiotensin I converting enzyme): Ace<tm1Keb>/Ace<tm1Keb> PMID:8642790
- Atp12a (ATPase, H+/K+ transporting, nongastric, alpha polypeptide): Atp12a<tm1Ges>/Atp12a<tm1Ges> PMID:9449685
- Clcnkb (chloride channel, voltage-sensitive Kb): Clcnkb<em1Haca>/Clcnkb<em1Haca> PMID:27421685
- Cldn7 (claudin 7): Cldn7<tm1Yche>/Cldn7<tm1Yche> PMID:19759267
- Mmut (methylmalonyl-Coenzyme A mutase): Mmut<tm1Pai>/Mmut<tm1.1Mrb> PMID:27519416
- Sgk1 (serum/glucocorticoid regulated kinase 1): Sgk1<tm1.2Palm>/Sgk1<tm1.2Palm> PMID:18385268
- Slc12a1 (solute carrier family 12, member 1): Slc12a1<urehr3>/Slc12a1<urehr3> PMID:20219826
- Slc12a3 (solute carrier family 12, member 3): Slc12a3<em3Gpt>/Slc12a3<em3Gpt> PMID:36370249; Slc12a3<em4Gpt>/Slc12a3<em4Gpt> PMID:36370249; Slc12a3<em3Gpt>/Slc12a3<em4Gpt> PMID:36370249
- Slc2a9 (solute carrier family 2 (facilitated glucose transporter), member 9): Slc2a9<tm1.2Thor>/Slc2a9<tm1.2Thor> PMID:19706426
- Slc4a11 (solute carrier family 4, sodium bicarbonate transporter-like, member 11): Slc4a11<tm1Boet>/Slc4a11<tm1Boet> PMID:20185830
- Slc5a2 (solute carrier family 5 (sodium/glucose cotransporter), member 2): Slc5a2<tm1Lex>/Slc5a2<tm1Lex> PMID:23149623
- Stk39 (serine/threonine kinase 39): Stk39<tm1.2Slin>/Stk39<tm1.2Slin> PMID:20813865; Stk39<tm1.1Arte>/Stk39<tm1.1Arte> PMID:20091762
- Stub1 (STIP1 homology and U-Box containing protein 1): Stub1<tm1Cpat>/Stub1<tm1Cpat> PMID:29242247; Stub1<em1Schiz>/Stub1<em1Schiz> PMID:29242247
- Tfcp2l1 (transcription factor CP2-like 1): Tfcp2l1<Gt(pLSABetageo)1Sjt>/Tfcp2l1<Gt(pLSABetageo)1Sjt> PMID:17079272
- Umod (uromodulin): Umod<tm1Kuma>/Umod<tm1Kuma> PMID:24324041; Umod<Urehd1>/Umod<+> PMID:17264314; Umod<urehr4>/Umod<urehr4> PMID:19692485; 2 more
- Vdr (vitamin D (1,25-dihydroxyvitamin D3) receptor): Vdr<tm1Mbd>/Vdr<tm1Mbd> PMID:12122115
- Whamm (WAS protein homolog associated with actin, golgi membranes and microtubules): Whamm<tm1b(KOMP)Wtsi>/Whamm<tm1b(KOMP)Wtsi> PMID:38598293
- Wnk4 (WNK lysine deficient protein kinase 4): Wnk4<tm2.1Suc>/Wnk4<tm2.1Suc> PMID:19633012; Wnk4<tm1Pfi>/Wnk4<tm1Pfi> PMID:22550170; Wnk4<em1Cjc>/Wnk4<em1Cjc> PMID:30765526
